Organism: Homo sapiens
Source: Harmonizome dataset HMDB Metabolites of Enzymes
Set type: metabolite
Association: protein-metabolite associations by manual literature curation
Measurement: association by literature curation

Genes (10):
- CYP2D6 (cytochrome P450 family 2 subfamily D member 6 (gene/pseudogene))
- NAPRT (nicotinate phosphoribosyltransferase)
- SLCO2B1 (solute carrier organic anion transporter family member 2B1)
- PNP (purine nucleoside phosphorylase)
- QPRT (quinolinate phosphoribosyltransferase)
- HCAR2 (hydroxycarboxylic acid receptor 2)
- SLC16A1 (solute carrier family 16 member 1)
- NNMT (nicotinamide N-methyltransferase)
- SLC22A5 (solute carrier family 22 member 5)
- HCAR3 (hydroxycarboxylic acid receptor 3)

Gene list: Nicotinic acid
A pyridinemonocarboxylic acid that is pyridine in which the hydrogen at position 3 is replaced by a carboxy group. (Chemical Entities of Biological Interest Ontology, CHEBI_15940)
Link: http://www.hmdb.ca/metabolites/HMDB01488
